Kinase: DMPK (DM1 protein kinase)
Organism: Homo sapiens
Source: KEA3, PhosD.All library
Content: substrates predicted by PhosD

Predicted substrates (59):
AKAP13, AURKA, BRAF, CAMKK2, CDK16, CDKN2B, CRIP2, CSK, CSNK2A1, DAPK3, DMPK, DYRK1A, DYRK1B, EEF2K, EGFR, FHL1, FHL2, FHL3, FYN, GIT1, GIT2, GRK2, GSK3A, GSK3B, HIPK3,
ILK, LASP1, LATS1, LCK, LIMK1, LRRK2, MAP3K3, MAPK15, MAPKAPK2, MEF2D, NFKB1, NUAK1, PDPK1, PPP1R12A, PRKACB, PRKACG, PRKDC, PRKG1, PTK2, PTK2B, PXN, RAF1, RIPK3, ROCK1, ROCK2,
RPS6KA1, SIK1, SRC, SRF, STK11, TES, TGFBR2, TRIP6, WNK1
